PLA2G4E (Homo sapiens): relations recorded in curated interaction databases

PLA2G4E interacts with ASCL1 (BioGRID) [PMID 33961781]; CCR1 (BioGRID) [PMID 33961781]; CDK15 (IntAct/BioGRID) [PMID 28514442, 33961781]; GABPA (BioGRID) [PMID 33961781]; HDAC6 (BioGRID) [PMID 35676659]; MBNL1 (BioGRID) [PMID 33961781]; PHF11 (BioGRID) [PMID 33961781]; PIGT (BioGRID) [PMID 33961781]; PINK1 (BioGRID) [PMID 33961781]; PPP2R2B (BioGRID) [PMID 33961781]; PTDSS1 (BioGRID) [PMID 33961781]; RIPPLY3 (BioGRID) [PMID 33961781]; SARAF (BioGRID) [PMID 33961781]; SFR1 (BioGRID) [PMID 33961781]; SSUH2 (BioGRID) [PMID 33961781]; STX17 (BioGRID) [PMID 33961781]; TBC1D22B (IntAct/BioGRID) [PMID 28514442, 33961781]; ZIC1 (IntAct/BioGRID) [PMID 28514442, 33961781].